Set: H3K4me3 fibroblast of villous mesenchyme hg19
Species: Homo sapiens
Database: Enrichr library ENCODE Histone Modifications 2015
Set type: genes marked by a histone modification in a cell type, from ChIP-seq
Resource: http://genome.ucsc.edu/ENCODE/downloads.html

Genes (1982):
A1BG, AAK1, AARD, ABCB10, ABCB8, ABCE1, ABCG2, ABCG4, ABHD14A, ABHD14A-ACY1, ABHD6, ABI3, ABTB1, ACBD6, ACBD7, ACIN1, ACOT7, ACOX1, ACSL1, ACTA2, ACTC1, ACTRT3, ACVR2A, ACY3, ADAM23,
ADAMTS2, ADAMTS5, ADAMTS7, ADAMTSL1, ADAT3, ADCK1, ADCY9, ADGB, ADGRA3, ADIPOR1, ADO, ADORA2B, ADPRH, ADRA1B, ADRA1D, AFG3L1P, AGBL4, AGFG1, AGPAT1, AGPAT5, AGTR1, AHCY, AHCYL2, AIFM2, AK4,
AKAP13, AKAP8, ALDH16A1, ALDH4A1, ALDH5A1, ALDOC, ALKBH5, ALKBH7, ALOX12, ALOXE3, ALPK2, ALS2, AMER1, AMER2, AMOT, ANKDD1A, ANKEF1, ANKLE1, ANKMY1, ANKRD13C-DT, ANKRD18DP, ANKRD20A5P, ANKRD34A, ANKRD42, ANKRD44,
ANKS1B, ANO3, ANTKMT, AOX1, AP1S3, AP5B1, AP5S1, APBB1, APEH, APIP, APOBEC3D, APOM, APP, AQP3, AR, ARFGEF1, ARHGAP11B, ARHGAP17, ARHGAP20, ARHGAP29, ARHGAP31, ARHGEF11, ARHGEF17, ARHGEF26-AS1, ARID1A,
ARL6, ARMC3, ARMC5, ARMC7, ARMH1, ARNT2, ARPC1B, ARPP19, ARRDC2, ART5, AS3MT, ASXL1, ASXL3, ATOSA, ATP10D, ATP6AP2, ATP8B3, ATXN7, AUTS2, AVEN, B3GAT2, B3GNT7, B9D1, BACE1, BACE2,
BACH2, BAHD1, BAIAP2, BAK1, BAZ1A, BAZ1B, BCAN, BCAP29, BCL10, BCL2L1, BCL3, BCO1, BCR, BICD1, BID, BIRC3, BMP2, BMP8A, BMPR2, BMS1, BOC, BOD1L1, BOK, BPTF, BRME1,
BROX, BRPF1, BRPF3, BRSK1, BRWD1, BRWD3, BTD, BYSL, C11orf91, C14orf39, C17orf107, C17orf75, C1orf216, C1orf35, C1orf54, C1RL-AS1, C2CD5, C8orf34, C8orf48, CA11, CA12, CA13, CA2, CABCOCO1, CACNA1G,
CACNB3, CACYBP, CAHM, CAMK2D, CAMSAP1, CAMTA2, CAPN1, CAPN2, CARD10, CARD8-AS1, CASKIN1, CASP6, CASP9, CASS4, CASZ1, CBLL1, CBS, CBX3, CC2D2A, CC2D2B, CCDC102B, CCDC110, CCDC117, CCDC138, CCDC142,
CCDC157, CCDC169, CCDC169-SOHLH2, CCDC171, CCDC181, CCDC184, CCDC22, CCDC24, CCDC28A, CCDC28B, CCDC59, CCDC61, CCDC63, CCDC71, CCDC77, CCDC81, CCDC85B, CCDC90B, CCSAP, CCSER1, CCZ1B, CD2AP, CDC123, CDC14B, CDC20B,
CDC25A, CDC42BPA, CDC42EP5, CDCA2, CDH2, CDK11A, CDK11B, CDK13, CDK20, CDK2AP1, CDK2AP2, CDK5R1, CDKL1, CDNF, CDON, CDYL2, CENPBD1P, CENPM, CENPO, CENPS, CENPS-CORT, CENPT, CEP126, CEP162, CEP250,
CEP41, CEP63, CEP68, CEP97, CEPT1, CERCAM, CERS2, CERS5, CERT1, CFAP144, CFAP20DC, CFAP298, CFAP299, CFAP300, CFAP65, CFAP69, CFL1P1, CGGBP1, CGREF1, CH25H, CHCHD10, CHD3, CHD9, CHLSN, CHMP4A,
CHMP4C, CHORDC1, CHRNA5, CHST3, CHSY1, CIART, CIDEA, CIDECP1, CIMIP6, CIT, CITED4, CKAP2, CLCF1, CLDN23, CLDN7, CLEC2B, CLHC1, CLMP, CLN5, CLPB, CLPSL2, CLPX, CLSPN, CLSTN1, CLUHP3,
CMTM7, CNIH3, CNN2, CNNM2, CNOT9, CNPY2, CNPY3, COL1A2, COL24A1, COL6A4P1, COL7A1, COLGALT2, COPA, COPG2, COPS8, COQ2, COQ3, COQ6, CORO1A, CORO1B, CORO2B, CORO7, CORO7-PAM16, COX10, COX15,
COXFA4L3, CPE, CPOX, CPPED1, CPS1, CPSF3, CPT1C, CRABP2, CRACR2A, CRAMP1, CREB3L1, CRLS1, CRTC3, CRY1, CRYZ, CSAD, CT62, CTBP1-DT, CTC1, CTDNEP1, CTDSP1, CTDSP2, CTDSPL2, CTNNA1, CTPS1,
CTPS2, CTSA, CTSF, CTU1, CUL3, CUL4A, CXCL2, CXCL5, CXCL8, CXXC1, CXXC4, CYB5D1, CYB5R2, CYFIP2, CYLD, CYP27C1, CYP39A1, CYP46A1, CYRIB, DAGLA, DALRD3, DAP3, DAW1, DBF4, DBIL5P,
DCLK2, DCPS, DDO, DDX1, DDX39B, DDX3X, DDX5, DECR1, DEDD2, DENND10P1, DENND1B, DENND2B, DEPDC7, DGKD, DGKH, DHDH, DHRS4L1, DHX30, DHX57, DICER1, DIP2C, DIPK2A, DIS3L, DISP3, DKK1,
DKK2, DLG1, DLG4, DLGAP1-AS1, DMC1, DNA2, DNAAF19, DNAH10, DNAH11, DNAH7, DNAH8, DNAI1, DNAJA3, DNAJC28, DNAJC6, DNAJC7, DNMT3B, DNPH1, DOCK1, DOCK10, DOCK8, DOK7, DORIP1, DPP4, DPY19L2P2,
DPY19L2P4, DPY19L3, DPYSL2, DR1, DRAM1, DRC1, DRC11, DRC2, DRC8, DSG2, DSP, DTWD2, DTX3, DUSP15, DUSP2, DUT, DYNC1I1, DYNC2I2, DYSF, DZIP1L, E2F2, E2F6, ECI1, EDF1, EFCAB10,
EFHD1, EFNA4, EFNB2, EFS, EGF, EGLN3, EGR4, EIF1AX, EIF3F, EIF3L, EIF4E1B, EIF4ENIF1, EIF4G3, ELAPOR1, ELAVL2, ELF4, ELL3, ELMOD1, ELOVL6, ELP1, ELP6, EML5, ENDOG, ENKUR, ENO4,
ENOX1, ENPEP, ENTPD3, EOGT, EPC2, EPHB2, EPM2A, ERAP1, ERCC1, EREG, ERICH3, ERVFRD-1, ERVK13-1, ESPL1, ETS1, EVC, EWSR1, EXD1, EXOSC8, EZR, F11R, FAABTP, FAAP20, FABP5P3, FAHD2A,
FAHD2B, FAM117A, FAM117B, FAM161B, FAM168B, FAM171A1, FAM174A, FAM185A, FAM219B, FAM222A, FAM241B, FAM47E, FAM47E-STBD1, FAM50B, FAM76B, FAN1, FANCA, FANCE, FAS-AS1, FASTKD2, FAXC, FBN2, FBXL13, FBXL15, FBXL19,
FBXL4, FBXO11, FBXO30, FBXO43, FBXO45, FBXO47, FBXW11, FBXW7, FBXW8, FCHO1, FDX1, FDXACB1, FEN1, FER1L5, FGF2, FHIT, FIBCD1, FILIP1, FIZ1, FJX1, FKBP8, FLJ35946, FLRT2, FLT3LG, FMC1,
FMNL1, FMNL2, FOXP1, FRAT2, FREM2, FRMD5, FRMPD1, FST, FUT2BP, FXR2, FYN, FYTTD1, FZD2, FZD6, FZD8, G6PD, GABPB1, GADL1, GALNT5, GALNT6, GARIN5A, GARS1, GBE1, GBP1P1, GCDH,
GCH1, GDPD5, GEMIN8P4, GEN1, GGTA1P, GID8, GJA3, GK5, GLB1L, GLIDR, GLIPR1L1, GLRA3, GLRB, GLUD2, GLUL, GLYCTK, GNA14, GNG5, GNG8, GNGT2, GNMT, GOLT1A, GORASP1, GPAT3, GPAT4,
GPM6A, GPN1, GPN2, GPR107, GPR135, GPR137, GPR150, GPR160, GPR161, GPR173, GPR19, GPR37, GPRC5C, GPSM1, GPT2, GRHL1, GRIA3, GRIN3B, GSC, GSDMD, GSTA4, GSTM1, GSTM4, GSTO2, GSTP1,
GTF2A1, GTF2H2C, GTF2H2C_2, GTF3C4, GTF3C6, GTPBP3, GUCY1A1, GULP1, GYPC, H2AC13, H2AC14, H2AC15, H2AC16, H2AC20, H2BC12, H2BC13, H2BC14, H2BC15, H2BC18, H2BC21, H2BC26, H2BC6, H2BC7, H2BP1, H3C2,
H3C3, H4C1, H4C2, H4C9, H6PD, HACE1, HAP1, HAPLN3, HAPSTR1, HAS2, HCAR1, HDAC7, HECTD4, HECW2, HERC1, HERC3, HES2, HEXD, HEXIM1, HHIPL1, HIF3A, HIGD2A, HIP1R, HIPK1, HIPK3,
HIVEP1, HLA-L, HMG20A, HMGN1, HMGN4, HMSD, HNRNPUL2, HNRNPUL2-BSCL2, HOTTIP, HOXA13, HOXA4, HOXC10, HOXD11, HPSE2, HRAS, HS3ST1, HS3ST3B1, HSBP1, HSD17B7, HSD17B7P2, HSF2BP, HSPA1L, HSPA7, HTATSF1, HTR2A,
HTR7, HTRA2, HTRA3, HTT, HTT-AS, IAH1, ICA1L, ICE1, ICOSLG, IDI1, IER5, IFT172, IFT25, IFT70A, IFT80, IGFBP3, IGSF9, IL12RB1, IL17D, IL6R, ILDR2, IMMT, INAVA, ING1, INKA2,
INPP5E, INSYN2B, INTS15, IQGAP2, IRAK3, IRF6, IRF7, IRS2, IRX3, IRX5, ISL1, ISY1, ISY1-RAB43, ITGA10, ITGA3, ITGAV, ITPR2, ITPRIPL1, IVD, JADE1, JADE2, JAZF1-AS1, JDP2, JHY, JOSD1,
JRK, JTB, KAT2B, KAT6A, KAT6B, KBTBD11, KBTBD3, KCNAB2, KCND2, KCNF1, KCNK6, KCTD11, KCTD14, KCTD20, KDM4A, KDM8, KHDRBS1, KIAA0319, KIAA0513, KIAA0586, KIF13B, KIF18B, KIF20A, KIF9, KIRREL2,
KLC2, KLC4, KLF13, KLF3-AS1, KLF9, KLHL17, KLHL18, KLHL23, KLHL35, KLHL36, KNL1, KPNA3, KPTN, KRT18, L3HYPDH, LACC1, LAGE3, LAMA3, LAMTOR5, LAP3, LAPTM4A, LAPTM4B, LARP1B, LAYN, LBH,
LCORL, LDB1, LDHD, LENG1, LENG8, LENG9, LGALSL, LGR4, LHFPL1, LHPP, LIF, LIG3, LIN9, LINC00115, LINC00240, LINC00472, LINC00574, LINC01138, LINC01465, LINC02872, LIPG, LLGL1, LMBRD1, LMNB1, LMNTD1,
LNP1, LNPEP, LOC100128252, LOC100128338, LOC100129387, LOC100129931, LOC100130275, LOC100130451, LOC100130950, LOC100131193, LOC100132111, LOC100132352, LOC100133315, LOC100134368, LOC100134713, LOC100216001, LOC100240735, LOC100286793, LOC100288069, LOC100288846, LOC100288974, LOC100302401, LOC100499177, LOC100505854, LOC100505933,
LOC100506033, LOC100506343, LOC100506409, LOC100506428, LOC100506451, LOC100506474, LOC100506649, LOC100506686, LOC100506757, LOC100506783, LOC100506874, LOC100506930, LOC100507032, LOC100507173, LOC100507217, LOC100507462, LOC100507589, LOC100630918, LOC100859930, LOC150776, LOC151174, LOC154761, LOC170425, LOC202181, LOC220729,
LOC255480, LOC283089, LOC284385, LOC284798, LOC285074, LOC338799, LOC339874, LOC340544, LOC344967, LOC375190, LOC375196, LOC387647, LOC387723, LOC388588, LOC389765, LOC400027, LOC400752, LOC400891, LOC401074, LOC401980, LOC402160, LOC439990, LOC439994, LOC440173, LOC440434,
LOC440600, LOC440700, LOC441009, LOC595101, LOC642236, LOC642846, LOC642852, LOC643037, LOC643339, LOC643387, LOC643733, LOC643770, LOC644145, LOC644554, LOC645513, LOC647323, LOC654433, LOC728084, LOC728392, LOC728554, LOC728613, LOC728739, LOC728743, LOC728819, LOC729178,
LOC729678, LOC731275, LOC93622, LOXL3, LPP, LPP-AS2, LRCH3, LRFN2, LRIG3, LRP3, LRRC37A3, LRRC42, LRRC4C, LRRC56, LRRC8C-DT, LRRCC1, LRRFIP2, LRRIQ1, LRRN3, LRRTM1, LRTOMT, LSM5, LTA4H, LTBP1, LTBP2,
LTBP3, LURAP1, LY6S-AS1, LYPD5, LYPD6B, LYSMD2, MACF1, MACROD1, MADD, MAEA, MAIP1, MANSC1, MAP1S, MAP2K7, MAP3K1, MAP3K3, MAP3K6, MAP3K9, MAP4, MAP7, MAPK1, MAPK6, MAPKAPK5-AS1, MARCHF4, MARCHF6,
MARCHF8, MARCHF9, MARK2P9, MARVELD2, MAST2, MAST4, MASTL, MAT2A, MATCAP2, MATR3, MB21D2, MBD3, MBD6, MCFD2, MCOLN3, MCRIP2, MDGA1, MDK, MEAF6, MEAK7, MED16, MED24, MEF2B, MEGF6, MEGF9,
MEIG1, MEMO1, MESP2, METTL18, METTL2A, METTL2B, METTL8, MEX3A, MEX3B, MFSD1, MGC2752, MGST3, MIA3, MICAL1, MICOS13, MICU3, MIER2, MIER3, MIR1204, MIR125B1, MIR1292, MIR1470, MIR1539, MIR191, MIR193A,
MIR199B, MIR21, MIR210, MIR212, MIR3124, MIR330, MIR3613, MIR3655, MIR3656, MIR3665, MIR3678, MIR3936HG, MIR423, MIR424, MIR4683, MIR4754, MIR484, MIR503HG, MIR596, MIR638, MIR648, MIR675, MIR760, MIR9-2, MIR92B,
MIR935, MIR99B, MIRLET7I, MIS12, MIS18BP1, MIXL1, MLEC, MLF2, MLST8, MN1, MOB2, MOB4, MOGAT1, MOGS, MORC2-AS1, MPHOSPH10, MPHOSPH8, MPPED2, MPV17L, MPZL3, MRC2, MROH8, MRPL11, MRPL13, MRPL28,
MRPL38, MRPL4, MRPL48, MRPL54, MRPL57, MRPL9, MRPS12, MRPS28, MRTFA, MST1R, MT1L, MTARC1, MTARC2, MTBP, MTHFD2L, MTHFS, MTMR2, MTMR7, MTUS1, MVD, MXI1, MYB, MYCBP2, MYL6B, MYO1D,
MZT2B, NAA38, NAGK, NAGLU, NAP1L1, NAP1L4, NBPF1, NCAPD2, NCOA5, NCR3LG1, NDP, NDUFA11, NDUFAF3, NDUFS3, NECTIN3, NEK8, NELFCD, NEMP2, NEURL3, NFATC2, NFE2L2, NFE2L3, NFIA, NFKB1, NHLRC1,
NICN1, NICOL1, NIP7, NIPA1, NIPAL2, NIPAL4, NIPSNAP1, NIPSNAP3A, NKD2, NKTR, NMB, NME3, NMT1, NOCT, NOG, NOL4L, NONO, NOS1AP, NOTCH2NLA, NOVA1, NPAS3, NPC1, NPHP3-AS1, NPL, NPR2,
NPRL2, NPY1R, NR2F6, NRM, NRROS, NSUN5P1, NT5M, NTN3, NTN4, NTPCR, NTRK2, NUBP1, NUCB2, NUDCD3, NUDT14, NUDT15, NUDT5, NUMA1, NUP153, NUP160, NUP42, NUP62, OASL, OBSL1, OCEL1,
OCRL, OGFR, OIP5-AS1, ORAI1, ORC4, ORMDL2, OTUD1, OTUD3, OTULIN, OXCT1, OXSR1, P2RX5, P2RX5-TAX1BP3, P2RY2, P3H3, P4HTM, PABPC4L, PAF1, PAGR1, PAICS, PAIP1, PALS2, PAM, PANK4, PAPOLB,
PARD3B, PARD6B, PARP9, PARVA, PATJ, PAXIP1, PBX4, PBXIP1, PC, PCBD1, PCDH9, PCDHA2, PCDHA3, PCDHA7, PCDHB14, PCDHB5, PCDHGA1, PCDHGA10, PCDHGA3, PCDHGA4, PCDHGA6, PCDHGA7, PCDHGA9, PCDHGB1, PCDHGB2,
PCDHGB3, PCDHGB4, PCDHGB5, PCDHGB7, PCGF1, PCNX2, PCOLCE2, PCSK6, PCYOX1, PDAP1, PDCD7, PDCL, PDE1B, PDE7A, PDE8A, PDE9A, PDGFB, PDPR, PDXDC1, PEF1, PELO, PEMT, PER3, PES1, PF4,
PFDN2, PFDN4, PFKFB4, PGAM1, PGBD2, PGGHG, PGM5P2, PHLDA3, PHPT1, PI4K2A, PID1, PIEZO1, PIGB, PIGO, PIGS, PIGU, PIGV, PIM3, PIP4K2B, PIP5KL1, PIR, PITPNC1, PITX1, PKIA, PKIG,
PKN3, PLA2G12A, PLA2G15, PLAA, PLBD1, PLCB1, PLCB4, PLCL1, PLCXD3, PLEKHA2, PLEKHA8, PLEKHG2, PLEKHO1, PLIN5, PLOD2, PLOD3, PLPP4, PLPPR1, PLPPR4, PLSCR1, PLXNC1, PMS1, PMS2P1, PMS2P5, PNPLA7,
POC1A, POGK, POLE, POLG, POLR1G, POLR2J, POM121, PPCS, PPFIA3, PPFIBP2, PPIL1, PPIL6, PPP1R12A, PPP1R13L, PPP1R3G, PPP1R9A, PPP2CB, PPP2R5A, PPP3CC, PPP4R3A, PPP6R3, PRDM1, PRDM10-DT, PRDM16, PRKAR1B,
PRKCE, PRKD1, PRKG1, PRMT2IP, PRNP, PROS1, PROSER2, PRPF3, PRPSAP1, PRR29, PRR5, PRRG4, PRRX2, PRSS23, PRXL2A, PSCA, PSMA4, PSMA8, PSMB2, PSMB8, PSMD13, PTBP2, PTGES2, PTGR3, PTMA,
PTP4A1, PTPA, PTPMT1, PTPN11, PTPN21, PTPRD, PYGO1, PYROXD1, QDPR, QKI, QNG1, QTMAN, RAB12, RAB19, RAB21, RAB27B, RAB3C, RAB40C, RAB42, RAB43, RABEP2, RABL2A, RABL2B, RAET1G, RAET1K,
RALB, RALGAPA1, RANBP1, RANBP2, RANBP9, RAPGEF3, RARRES1, RASA1, RASA2, RASGEF1B, RASL11B, RASSF1, RASSF2, RASSF7, RAVER2, RBKS, RBM20, RBM27, RBX1, RCOR2, RDH14, REL, REL-DT, REV1, REV3L,
RFC4, RFC5, RFX8, RGCC, RGL1, RGMB, RGPD2, RHBG, RHEB, RHOC, RHOJ, RHOV, RHPN1, RIBC1, RIIAD1, RIMS2, RIMS3, RIPK3, RIPPLY3, RMND5A, RND1, RNF103-CHMP3, RNF121, RNF146, RNF19B,
RNF215, RNF217-AS1, RNF38, RNF43, RNF5P1, RO60, ROR2, RPAP2, RPL15, RPL23AP53, RPL23AP7, RPL23AP82, RPL27A, RPL32P3, RPL39L, RPRD1A, RPRM, RPS10, RPS10-NUDT3, RPS19, RSAD2, RSPO1, RSPO3, RTN1, RTTN,
RUNDC3B, RUNX1T1, RUSC1-AS1, RWDD2B, RXFP1, RXFP3, RYBP, SACS, SAMD12, SAMD4A, SAMD9, SAPCD2, SARM1, SAXO2, SCAMP2, SCAMP4, SCAND3, SCCPDH, SCIN, SCN1B, SCYL2, SCYL3, SDC1, SDK1, SEC11A,
SEC22C, SEC23B, SEC24B, SELENOH, SEMA3C, SEMA4B, SEMA6A, SEPTIN7P9, SERF2-C15ORF63, SERHL2, SERPINB9P1, SERTAD4, SESN3, SETD4, SETD7, SETD9, SETMAR, SEZ6L2, SFI1, SGF29, SGK3, SGMS2, SH2B1, SH2D5, SH3BGRL,
SH3BGRL2, SHFL, SHISA4, SHISAL2A, SHLD1, SHLD2, SHOX2, SHROOM1, SHROOM2, SIAH1, SIAH2, SIDT2, SIK3, SIRPA, SIRT7, SIX1, SIX4, SLC12A2, SLC12A5, SLC12A7, SLC16A13, SLC16A9, SLC19A3, SLC1A3, SLC22A4,
SLC22A5, SLC24A3, SLC25A10, SLC25A14, SLC25A27, SLC25A33, SLC25A38, SLC25A51, SLC29A1, SLC2A1, SLC2A13, SLC2A4, SLC2A8, SLC33A2, SLC35C1, SLC35E2B, SLC38A3, SLC39A10, SLC39A8, SLC41A1, SLC47A1, SLC68A1, SLC6A6, SLC71A1, SLC71A2,
SLC71A3P, SLC7A1, SLC7A8, SLC8A3, SLCO2A1, SLF2, SLFN12L, SLIRP-OT1, SLIT2, SLK, SLX4IP, SMAD2, SMAD3, SMAD4, SMAD5-AS1, SMC3, SMG7-AS1, SMIM13, SMIM7, SMO, SMUG1, SMURF2, SNAP23, SNAP47, SNHG4,
SNORA13, SNORA14B, SNORA48, SNORA50C, SNORA61, SNORA78, SNORA7A, SNORD12C, SNORD18A, SNORD25, SNORD30, SNORD43, SNORD48, SNORD49B, SNORD50A, SNORD54, SNORD55, SNORD60, SNORD61, SNORD68, SNORD74, SNORD95, SNPH, SNRPA, SNRPC,
SNRPD2, SNRPD3, SNTB1, SNTB2, SNX11, SNX22, SNX25, SNX5, SORD, SORL1, SOWAHB, SOWAHD, SOX12, SOX13, SOX5, SP1, SP110, SP3, SPACA5, SPATA2, SPATA24, SPATA32, SPATA33, SPATA6L, SPCS1,
SPDYA, SPEN-AS1, SPINK2, SPMIP4, SPOCD1, SPOCK3, SPTSSA, SPTSSB, SRGAP3, SRP54, SRP9, SRSF8, SRXN1, SS18L1, SSC5D, SSH2, SSR4, ST3GAL6, ST6GAL1, ST6GALNAC3, STAC, STAMBPL1, STARD4, STARD8, STAT5B,
STK11IP, STK17A, STK25, STK35, STON1-GTF2A1L, STPG2, STUB1, STX10, STX3, SUGT1P1, SUMO3, SUPT3H, SVEP1, SYCP2L, SYN1, SYNGR1, SYNGR4, SYPL1, SYPL2, SYT9, TAB2, TAF3, TAF4, TAF6, TANGO6,
TARBP1, TBC1D1, TBC1D9B, TBCE, TBCK, TBX2, TBX6, TCP11L1, TEKT4P2, TENT5D, TEP1, TERF1, TESMIN, TFAP2E, TGFB3, TGFBI, TGFBR1, TGIF1, TGIF2-RAB5IF, TGOLN2, THAP10, THAP3, THAP4, THAP7, THAP7-AS1,
THAP8, THEM4, TIGD3, TIGD6, TIGD7, TIMELESS, TIMM13, TIMM17B, TIMM8A, TIMM9, TIPARP-AS1, TLCD4-RWDD3, TLK2, TLR2, TLR5, TM2D1, TM9SF4, TMCC3, TMEFF1, TMEM100, TMEM109, TMEM123, TMEM131, TMEM132E-DT, TMEM138,
TMEM150C, TMEM158, TMEM17, TMEM170A, TMEM181, TMEM185B, TMEM186, TMEM192, TMEM201, TMEM204, TMEM220, TMEM221, TMEM25, TMEM253, TMEM42, TMEM53, TMEM62, TMEM63A, TMEM63C, TMEM74, TMEM86A, TMEM8B, TMEM91, TMTC2, TMUB2,
TNC, TNFAIP3, TNFRSF10B, TNFSF13B, TNFSF9, TNIK, TNPO2, TNRC6A, TNRC6B, TOB2P1, TOMM6, TOMM70, TONSL, TOPORS, TOR1AIP1, TP53INP1, TPD52, TPRA1, TPRG1L, TPRN, TPX2, TRAF3IP2-AS1, TRAF5, TRANK1, TRAPPC14,
TRAPPC4, TRHDE, TRIB3, TRIL, TRIM17, TRIM2, TRIM28, TRIM47, TRIM7, TRIOBP, TRIR, TRMU, TRPC3, TRUB2, TSC22D3, TSGA10, TSNAXIP1, TSPAN12, TSPAN19, TSPYL2, TSPYL3, TSPYL5, TTBK2, TTC19, TTC21A,
TTC23L, TTC31, TTC32, TTC9, TTLL11, TTLL7, TTLL9, TTPA, TTTY14, TUBGCP2, TVP23B, TVP23C, TVP23C-CDRT4, TWIST1, TXLNA, TYW1, TYW1B, UAP1L1, UBAC2, UBE2B, UBE2H, UBE2Q2, UBE2S, UBE3B, UBE3C,
UBLCP1, UBN1, UBN2, UBQLN1, UBR5, UBTF, UBXN8, UCP1, ULK1, UNC45A, UNK, UPF2, UPP1, USP34, VAMP3, VAMP4, VAT1L, VCL, VDAC1, VMA22, VPS37C, VPS4A, VTI1B, VWA1, VWCE,
WASH2P, WASHC2EP, WBP1, WBP4, WDR11, WDR13, WDR26, WDR38, WDR54, WDR70, WDR83OS, WDR89, WHAMM, WHAMMP2, WNT10B, XKR8, YAE1, YAP1, YBX1, YEATS4, YIPF6, YJU2, YPEL2, YWHAH-AS1, YWHAQ,
YY1AP1, ZBBX, ZBED3, ZBTB16, ZBTB20, ZBTB26, ZBTB37, ZBTB44, ZCCHC14, ZCCHC2, ZCWPW1, ZDBF2, ZDHHC14, ZDHHC21, ZFAND1, ZFAND3, ZFP1, ZFP41, ZFP64, ZFP69, ZFX, ZFY, ZFYVE28, ZFYVE9, ZIK1,
ZKSCAN5, ZMAT1, ZMYND10, ZMYND11, ZNF101, ZNF133, ZNF155, ZNF16, ZNF165, ZNF175, ZNF177, ZNF22, ZNF25, ZNF264, ZNF286A, ZNF286B, ZNF318, ZNF322, ZNF334, ZNF335, ZNF33B, ZNF354C, ZNF365, ZNF385A, ZNF391,
ZNF414, ZNF428, ZNF431, ZNF440, ZNF442, ZNF443, ZNF446, ZNF473, ZNF491, ZNF493, ZNF510, ZNF518B, ZNF556, ZNF560, ZNF570, ZNF574, ZNF587, ZNF595, ZNF628, ZNF629, ZNF641, ZNF652, ZNF658, ZNF688, ZNF69,
ZNF702P, ZNF709, ZNF717, ZNF718, ZNF726, ZNF740, ZNF747, ZNF75A, ZNF75D, ZNF771, ZNF773, ZNF775, ZNF777, ZNF783, ZNF784, ZNF793, ZNF815P, ZNF823, ZNF829, ZNF843, ZNF844, ZNF883, ZNG1B, ZNHIT1, ZNRF2P1,
ZSCAN12P1, ZSCAN16, ZSWIM2, ZSWIM4, ZSWIM7, ZXDB, ZYG11A
